Gene list: Sentinel node (disorder)
Species: Homo sapiens
Database: Enrichr library DisGeNET
Set type: genes associated with a disease
Resource: https://www.disgenet.org

Genes (56):
APC, BRAF, CADM1, CDKN2A, CEACAM5, COL18A1, CRISP2, CXCR4, DCT, EGF, EPB41L3, EPCAM, ERBB2, ESR1, FLT1, FLT4, FOXP3, GSTP1, ICAM1, IL10, KDR, KRT16P1, KRT17, KRT18, KRT19,
KRT5, LYVE1, MAGEC1, MAGEC2, MIA, MIR155, MIR21, MLANA, MUC1, NCOA3, PDGFD, PIK3CA, POU5F1, PRSS55, RAB40B, RARA, RASSF1, RASSF2, RTL1, S100A1, S100B, SPZ1, THBS1, TLR3, TP53,
TYR, TYRP1, VEGFA, VEGFB, VEGFC, VEGFD
